Gene set: Tuberculosis
Species: Homo sapiens
Database: Enrichr library Rare Diseases AutoRIF ARCHS4 Predictions
Set type: genes associated with a disease
Resource: https://amp.pharm.mssm.edu/geneshot/

Genes (200):
SLC15A3, NINJ1, CTSZ, IFI30, MAN2B1, STAT5A, C1QC, NCF1, THEMIS2, LILRB2, CHMP4B, CTSD, GBP2, ELF4, GMIP, CYP27A1, IRAK2, CD274, DHX58, PARP12, TLR8, NADK, GRINA, CYTH4, SLC43A2,
RNF19B, TNFAIP2, CYTH1, CD68, TMBIM1, RAB35, CTDSP1, PPP1R18, CTSH, CEBPB, ARRB2, HCK, GAK, TYROBP, SPHK1, LAPTM5, BCL3, NCKAP1L, PFKFB3, CCR1, NFKBIE, ADGRE2, IL10RA, GAA, HCLS1,
GPR84, SH3BP1, NUCB1, SRC, LGALS9, ADA2, PIK3R5, NFKB1, CD4, FERMT3, PLEKHM2, STX11, TRAF1, SBNO2, GPSM3, GRN, HLA-B, TCIRG1, SIGLEC9, SECTM1, CYBB, PILRA, SOCS1, MMP19, TYMP,
MMP9, EFHD2, PIK3AP1, PPM1M, STK40, SLAMF7, CCR5, PARP10, FMNL1, IRF5, ZC3H12A, RASSF5, IL4R, PTPN1, PTPN6, LITAF, RAB5C, PIM3, TOM1, GRAMD1A, SOCS3, AP5B1, ARHGAP27, SQOR, IL6R,
IFNGR2, LILRB1, FURIN, AQP9, ACSL1, MYO9B, AOAH, NCF2, ARAP1, CD40, RPS6KA1, CAPG, PLEKHO2, HLA-E, CYBA, CREG1, TNFRSF1B, ICAM1, PRKCD, RAB7B, CD53, LCP1, ELL, TNIP1, GNAI2,
NFKB2, CTSS, C5AR1, C1QA, PLEKHO1, LCP2, EHD1, FCGRT, EHBP1L1, HLA-A, CCRL2, LAMP1, SPI1, SIRPA, C3AR1, RELB, CD163, AMPD3, FCER1G, ISY1-RAB43, SIGLEC1, CSK, MSC, LILRB3, NPL,
LILRB4, EMILIN2, PLAUR, APOBR, TLR2, CXCL16, CTSB, LYN, VAV1, UNC93B1, NOD2, IL1RN, RAPGEF1, TAP1, FLVCR2, MAPKAPK2, ABCD1, TICAM1, MOB3C, ITGAX, WAS, ADAM8, VASP, ADORA2A, LAP3,
MYO1G, HELZ2, KCNQ1, METRNL, CH507-9B2.1, RIN3, RAB20, STAT6, TNFRSF14, CASP5, CSF1R, TMEM127, STXBP2, RHOG, MGAT1, MVP, MPEG1, GPR132, CD14, PSAP, TRIM25, OSCAR, STAB1, SLC2A6, OGFR
